ARID1B (AT-rich interaction domain 1B)
Homo sapiens, LncTarD

Positively regulated targets (1):
- HOXA-AS2 (HOXA cluster antisense RNA 2): Hepatoblastoma, cell proliferation(+);cell migration(+);cell invasion(+);apoptosis process(-); PMID 33683826
